Organism: Homo sapiens
Source: miEAA, TransmiR Transcription factors precursor

microRNAs (1):
- hsa-mir-21

microRNA set: KLF9
